LBX2 (ladybird homeobox 2)
Homo sapiens, ChEA3 tissue library, lung

Content: genes co-expressed with the factor in samples of this tissue

Co-expressed genes (300):
HMGN2P27, AC144568.4, RP4-614O4.11, SMURF2P1, ZBTB45P1, SULT1A3, KRT8P47, NOL12, GJA9, RP11-475I24.9, RP11-392E22.5, HMGN2P36, NR2E3, PRSS51, RP11-65B7.2, RP11-157L3.6, RP11-369J21.13, RP11-212P7.1, RP11-274B21.13, ENPP7P4, CYP4F25P, PDE4DIPP4, ULK4P2, RP11-690I21.3, BP-2171C21.2,
BMS1P7, RP11-645C24.4, OR5BA1P, AC005779.2, AL450992.6, XX-FW81066F1.2, CDRT15, RP11-403I13.4, RP11-111F5.5, KRT18P60, FXYD6-FXYD2, RP11-250H24.2, BMS1P21, RP11-84A14.6, RP11-672F9.1, DEFB109B, RP11-402G3.5, AC213203.1, RP11-741G21.1, OR6U2P, AC010642.2, AC010547.9, CYP4A26P, RP11-508N22.9, RP13-210D15.4,
CTC-312O10.2, GPR79P, TRIM26BP, CTD-2285G11.1, OR7E101P, CLDN34, RNF2P1, RP11-727A23.8, RP13-228J13.10, AC131097.4, RP11-131M6.1, RP11-100G15.12, GS1-259H13.13, CCL27, BCRP1, GS1-124K5.8, ENPP7P5, LGALS9DP, RP11-481L19.3, AC007389.1, IFITM4P, HCG22, FAM25BP, GRIFIN, RP11-613H2.1,
PTP4A1P6, RP11-481L19.2, AC090774.2, OR5BK1P, RP11-23J9.6, AC007272.3, FAM74A3, AC018804.6, NIPA2P1, RP11-1281K21.2, BMS1P4, MRPL35P3, CTC-250P20.2, OR10AB1P, RP11-644F5.15, AC073464.7, RP11-505K9.4, PDZK1P1, AQP2, OR52H2P, CD99P1, MED28P8, PFN1P4, AC055876.1, PFN1P3,
RP11-15B24.3, GPAA1P1, CCDC196, RPL23AP34, RP11-211N8.3, FAM25A, REG3G, FAM238A, RP3-511B24.5, RP5-937E21.8, COX7BP2, RP1-172H20.4, ENPP7P7, AC004381.8, RP13-210D15.9, OR8T1P, RP11-403I13.9, NUP210P3, SPINK7, RP11-586K12.13, ULK4P3, RP11-104G3.2, ETDB, OR5E1P, OR52V1P,
AC007283.4, OR5BT1P, AC009120.3, OR6E1P, YTHDF3, RHOXF1P1, OR2A42, RP11-108M9.5, OR2A4, CYP2G1P, RP11-848G14.2, RP11-346J10.2, RP11-477J21.2, GCSHP3, RP11-166N6.3, ACSM5P1, TSTD3P, RP11-576N17.3, RP11-266K4.1, RP5-1173I20.1, RP11-303G3.6, CHMP4A, TUBA3E, RP11-402G3.3, RP11-141C7.2,
SNX18P26, RP11-605P22.1, OOSP1, PFN1P6, CH17-385C13.2, PFN1P8, RP13-644M16.4, RP11-1223D19.1, PPP1R2P4, RP11-403P17.5, AC108938.5, RP11-551L14.8, LY6L, RP11-123K3.4, RP11-368M16.7, ANKRD62P1, TEN1, PGBD4P3, RP11-382B18.5, KCNJ13, GOLGA8M, SYNJ2BP-COX16, PCBP2P1, AC023908.1, ADAM21,
UGT2B10, FAM91A3P, TSSK1B, OR2A1, RP11-506K19.1, GKN3P, WASHC2FP, PLGLA, RP11-322N21.2, RP11-343C2.9, RP11-113C12.4, AC073135.8, CICP6, RP11-192N10.2, AC093063.2, RP11-433C9.3, CTD-2547E10.6, CSPG4P5, TUBA3D, OR56B4, RPL23AP51, MT1DP, SIGLEC22P, RP11-23J9.7, SPATA20P1,
HMGN2P20, VENTXP6, TSSK2, CR848007.2, C5orf67, RNF186, FAM151A, BMS1P3, AC096579.13, RP11-343C2.7, RP11-795F19.5, C14orf180, RP11-752G15.4, AGAP13P, LINC00674, DPYS, CTD-2649C14.1, ENPP7P2, AC005822.1, ESRRAP2, RP11-77K12.5, FBP2, DPPA2P4, RPS21P4, KRTAP5-2,
ENO4, HCG27, TDH, RP11-686G8.1, CDRT15P1, RP11-182J1.14, RP11-1280N14.3, AC027682.1, HMGN2P28, RPS9P1, SMIM26, RP11-815J4.6, UBE2Q2P11, ANKRD18CP, RP11-353N4.5, RP11-702H23.2, RP11-231C14.6, FAM27B, IGHE, MYH7, CTD-2313N18.7, RP11-106M3.2, RP11-986G18.3, LAP3, AC114737.3,
RP11-346M5.1, DEFB109A, RP11-894J14.5, LINC03124, SLC25A18, MIPEPP3, RP11-763B22.3, CCDC150P1, RBBP4P2, DPPA2P3, SUGT1P1, TTC36, BTNL10P, RSU1P3, RP11-134G8.6, PLGLB2, RP11-756A22.7, PPIEL, HSD3BP5, AC243587.1, HMGN2P5, IRF5P1, MBL3P, RP11-404P21.9, ULK4P1,
TAS2R12P, HMGN2P15, LINC02881, UBE2L2, AL365273.1, RP11-213G2.1, HMGB1P35, ERVK3-1, AC018735.1, MRPS6P2, ZNF705A, RP11-360D2.1, RP11-697N18.3, AP005242.1, RP11-193F5.4, RP11-74M13.5, ZNRF2P2, GCSHP5, RP11-474N8.9, RP11-440I14.4, CLCP1, RP4-665N4.4, XXBAC-BPG181B23.6, RP11-495P10.10, HMGN2P38
